Organism: Rattus norvegicus
Source: Gene Ontology annotations
Aspect: biological process
Evidence codes: ISO sequence orthology

Genes annotated directly (1):
- Hspb1 (heat shock protein family B (small) member 1): involved in, ISO

GO term: negative regulation of protein kinase C signaling
Any process that decreases the frequency, rate, or extent of a series of reactions, mediated by the intracellular serine/threonine kinase protein kinase C, which occurs as a result of a single trigger reaction or compound.
Identifier: GO:0090038
Parent terms: is a regulation of protein kinase C signaling; is a negative regulation of intracellular signal transduction
Regulates: negatively regulates protein kinase C signaling
